# establishment or maintenance of microtubule cytoskeleton polarity

Organism: Candida albicans SC5314
Source: Gene Ontology annotations
Aspect: biological process
Evidence codes: IEA electronic annotation

Any cellular process that results in the specification, formation or maintenance of polarized microtubule-based cytoskeletal structures.

Genes annotated directly (2):
- KAR3 (Kar3p): acts upstream of or within, IEA
- STU2: acts upstream of or within, IEA

Identifier: GO:0030951
Parent terms: is a microtubule cytoskeleton organization; is a establishment or maintenance of cytoskeleton polarity
